GO term: homologous chromosome orientation in meiotic metaphase I
Species: Nakaseomyces glabratus CBS 138
Database: Gene Ontology annotations
Description: The cell cycle process in which the sister centromeres and kinetochores of one chromosome are fused and orientated so the chromosomes attach to microtubules that emanate from the same spindle pole. This process ensures that homologous l chromosomes are segregated at anaphase of meiosis I.
Identifier: GO:0031619
Parent terms: is a chromosome localization; part of meiotic metaphase I homologous chromosome alignment
Aspect: biological process
Evidence codes: IEA electronic annotation

Genes annotated directly (1):
- CAGL0C02783g: acts upstream of or within, IEA
